Organism: Canis lupus familiaris
Source: Gene Ontology annotations
Aspect: molecular function
Evidence codes: IBA biological aspect of ancestor; IEA electronic annotation

Genes annotated directly (1):
- GHRHR: enables, IBA; IEA

GO term: growth hormone-releasing hormone receptor activity
Combining with growth hormone-releasing hormone to initiate a change in cell activity.
Identifier: GO:0016520
Parent terms: is a G protein-coupled receptor activity
